# AMYOTROPHIC LATERAL SCLEROSIS 2, JUVENILE (disorder)

Organism: Homo sapiens
Source: DisGeNET, all sources
Class: Disease or Syndrome

Score 0.3 or more (1):
ALS2

Score below 0.1, mostly text-mined (24):
- FUS (FUS DNA/RNA binding protein)
- SIGMAR1 (sigma receptor chaperone 1)
- SETX (senataxin)
- SPG11 (SPG11 vesicle trafficking associated, spatacsin)
- CASP8 (caspase 8)
- GTF2H1 (general transcription factor IIH subunit 1)
- RASGRF1 (Ras protein specific guanine nucleotide releasing factor 1)
- SOD1 (superoxide dismutase 1)
- SOS1 (SOS Ras/Rac guanine nucleotide exchange factor 1)
- SQSTM1 (sequestosome 1)
- ARHGEF2 (Rho/Rac guanine nucleotide exchange factor 2)
- KHDRBS1 (KH RNA binding domain containing, signal transduction associated 1)
- NUP62 (nucleoporin 62)
- DCTN4 (dynactin subunit 4)
- STRADB (STE20 related adaptor beta)
- SLC2A4RG (SLC2A4 regulator)
- NIF3L1 (NGG1 interacting factor 3 like 1)
- TRAK2 (trafficking kinesin protein 2)
- ALS2CL (ALS2 C-terminal like)
- MTCO2P16 (MT-CO2 pseudogene 16)
- MTCO3P16 (MT-CO3 pseudogene 16)
- MTATP6P16 (MT-ATP6 pseudogene 16)
- MTND4LP16 (MT-ND4L pseudogene 16)
- MTND3P16 (MT-ND3 pseudogene 16)

UMLS: C1859807
